Organism: Homo sapiens
Source: GTRD 20.06 (part 2 of 7)
Method: at least one ChIP-seq meta-cluster of the factor in the promoter, -1000 to +100 bp from the transcription start site

Bound genes, continued:
BNC1, BNC2, BNC2-AS1, BNIP1, BNIP2, BNIP3, BNIP3L, BNIPL, BOC, BOD1, BOD1L1, BOLA1, BOLA3, BOLA3-DT, BOP1, BORA, BORCS5, BORCS8, BPGM, BPHL, BPIFB4, BPNT2, BPTF, BRAF, BRAP,
BRAT1, BRCA1, BRCA2, BRCC3, BRD1, BRD10, BRD2, BRD3, BRD3OS, BRD4, BRD7P5, BRD8, BRD9, BRD9P1, BRF1, BRF2, BRI3, BRICD5, BRINP2, BRIP1, BRIX1, BRK1, BRME1, BRMS1, BRMS1L,
BROX, BRPF1, BRPF3, BRSK2, BRWD1, BSCL2, BSDC1, BSG, BSN, BSN-DT, BST1, BST2, BSX, BTBD1, BTBD10, BTBD17, BTBD19, BTBD2, BTBD3, BTBD6, BTBD7, BTBD8, BTBD9, BTC, BTD,
BTF3L4, BTG1, BTG3, BTG3-AS1, BTG4, BTK, BTN1A1, BTNL12P, BTNL9, BTRC, BUB1, BUB1B, BUB3, BUD13, BUD13-DT, BUD23, BUD31, BX072579.2, BX255925.1, BX323046.1, BX470209.1, BX927359.1, BYSL, BZW1, BZW1-AS1,
BZW2, C10orf105, C10orf143, C10orf53, C10orf55, C10orf62, C10orf67, C10orf71, C10orf88, C10orf88B, C10orf90, C10orf95-AS1, C11orf24, C11orf52, C11orf58, C11orf65, C11orf68, C11orf71, C11orf86, C11orf96, C11orf98, C12orf42, C12orf43, C12orf56, C12orf57,
C12orf75, C12orf76, C13orf46, C14orf119, C14orf132, C14orf180, C14orf93, C15orf40, C15orf61, C16orf46, C16orf82, C16orf86, C16orf89, C16orf95, C16orf95-DT, C17orf100, C17orf113, C17orf114, C17orf58, C17orf67, C17orf75, C18orf32, C18orf54, C19orf12, C19orf25,
C19orf33, C19orf38, C19orf44, C19orf47, C19orf48P, C19orf53, C19orf67, C19orf81, C1D, C1GALT1, C1GALT1C1, C1orf105, C1orf116, C1orf122, C1orf159, C1orf167, C1orf185, C1orf198, C1orf21, C1orf21-DT, C1orf210, C1orf216, C1orf220, C1orf226, C1orf35,
C1orf50, C1orf52, C1orf53, C1orf56, C1orf74, C1orf94, C1QA, C1QB, C1QBP, C1QC, C1QL1, C1QTNF1, C1QTNF1-AS1, C1QTNF12, C1QTNF2, C1QTNF6, C1QTNF7, C1QTNF9B, C1RL, C2, C2-AS1, C20orf141, C20orf203, C20orf204, C20orf96,
C21orf58, C21orf91, C22orf15, C22orf23, C22orf31, C22orf39, C2CD2, C2CD2L, C2CD3, C2CD4C, C2CD4D, C2CD5, C2orf15, C2orf42, C2orf48, C2orf68, C2orf69, C2orf72, C2orf76, C2orf80, C2orf92, C3, C3orf18, C3orf38, C3orf52,
C3orf62, C3orf70, C4BPB, C4orf33, C4orf36, C4orf46, C4orf54, C5AR1, C5AR2, C5orf15, C5orf24, C5orf34, C5orf63, C6orf120, C6orf132, C6orf136, C6orf141, C6orf47, C6orf52, C6orf62, C7orf25, C7orf33, C8G, C8orf34, C8orf44,
C8orf58, C8orf76, C8orf82, C8orf90, C9, C9orf152, C9orf163, C9orf40, C9orf43, C9orf47, C9orf50, C9orf72, C9orf85, CA1, CA10, CA11, CA12, CA13, CA14, CA2, CA4, CA5B, CA7, CA8, CA9,
CAAP1, CAB39, CAB39L, CABCOCO1, CABIN1, CABLES1, CABLES2, CABP1, CABP1-DT, CABP4, CABP7, CABP7-DT, CABYR, CACFD1, CACHD1, CACNA1A, CACNA1B, CACNA1D, CACNA1E, CACNA1G, CACNA1G-AS1, CACNA1H, CACNA1I, CACNA2D1, CACNA2D2,
CACNA2D4, CACNB1, CACNB2, CACNB3, CACNG2, CACNG6, CACNG8, CACTIN, CACTIN-AS1, CACUL1, CACYBP, CAD, CADM1, CADM3, CADM4, CADPS, CADPS2, CAGE1, CALB1, CALCA, CALCOCO1, CALCOCO2, CALD1, CALHM1, CALHM2,
CALHM3, CALHM4, CALHM6, CALM1, CALM2, CALM3, CALML5, CALML6, CALN1, CALR, CALR3, CALY, CAMK1, CAMK1D, CAMK2A, CAMK2B, CAMK2D, CAMK2G, CAMK2N1, CAMK4, CAMKK1, CAMKK2, CAMKMT, CAMKV, CAMLG,
CAMP, CAMSAP1, CAMSAP2, CAMSAP3, CAMTA1, CAMTA2, CAND1, CANT1, CANX, CAP1, CAP2, CAPG, CAPN1, CAPN1-AS1, CAPN10, CAPN10-DT, CAPN12, CAPN13, CAPN14, CAPN15, CAPN2, CAPN3, CAPN5, CAPN6, CAPN8,
CAPNS1, CAPRIN1, CAPRIN2, CAPS, CAPS2, CAPZA1, CAPZA2, CAPZB, CARD10, CARD11, CARD14, CARD19, CARD8, CARD9, CARF, CARHSP1, CARHSP1-DT, CARM1, CARMIL1, CARMIL2, CARMIL2P1, CARMIL3, CARNMT1, CARNS1, CARS1,
CARS2, CARTPT, CASC11, CASC18, CASC2, CASC3, CASD1, CASKIN1, CASKIN2, CASP2, CASP3, CASP6, CASP7, CASP8AP2, CASP9, CAST, CASTOR3P, CASZ1, CAT, CATIP, CATIP-AS1, CATSPERD, CATSPERG, CATSPERQ, CATSPERZ,
CAV1, CAV2, CAV2-DT, CAV3, CAVIN3, CBFA2T2, CBFA2T3, CBFB, CBL, CBLB, CBLL1, CBLL1-AS1, CBLN1, CBLN3, CBR3-AS1, CBR4, CBX1, CBX2, CBX3, CBX3P2, CBX4, CBX5, CBX6, CBX7, CBX8,
CBY3, CC2D1A, CC2D1B, CC2D2A, CC2D2B, CCAR1, CCAR2, CCBE1, CCDC102A, CCDC102B, CCDC106, CCDC107, CCDC110, CCDC112, CCDC116, CCDC117, CCDC12, CCDC120, CCDC121, CCDC122, CCDC124, CCDC125, CCDC126, CCDC127, CCDC13,
CCDC13-AS1, CCDC134, CCDC136, CCDC137, CCDC138, CCDC14, CCDC140, CCDC142, CCDC144NL, CCDC146, CCDC148, CCDC149, CCDC15, CCDC150, CCDC152, CCDC154, CCDC157, CCDC159, CCDC162P, CCDC169, CCDC169-SOHLH2, CCDC17, CCDC170, CCDC171, CCDC174,
CCDC175, CCDC177, CCDC178, CCDC18, CCDC180, CCDC183, CCDC184, CCDC186, CCDC187, CCDC190, CCDC191, CCDC192, CCDC24, CCDC25, CCDC28A, CCDC28A-AS1, CCDC28B, CCDC3, CCDC30, CCDC32, CCDC33, CCDC33-AS1, CCDC34, CCDC38, CCDC39-AS1,
CCDC40, CCDC42, CCDC43, CCDC47, CCDC51, CCDC57, CCDC59, CCDC6, CCDC61, CCDC62, CCDC66, CCDC68, CCDC69, CCDC7, CCDC71, CCDC71L, CCDC73, CCDC74B, CCDC77, CCDC78, CCDC8, CCDC81, CCDC82, CCDC83, CCDC85A,
CCDC85C, CCDC86, CCDC86P2, CCDC87, CCDC88A, CCDC88B, CCDC88C, CCDC9, CCDC90B, CCDC91, CCDC92, CCDC92B, CCDC97, CCDC9B, CCER2, CCKBR, CCL2, CCL28, CCL5, CCM2, CCM2L, CCN1, CCN2, CCN3, CCN4,
CCN5, CCNA1, CCNA2, CCNB1, CCNC, CCND1, CCND2, CCND3, CCNDBP1, CCNE1, CCNE2, CCNF, CCNG1, CCNG2, CCNH, CCNI, CCNI2, CCNJ, CCNJL, CCNK, CCNL1, CCNL2, CCNO, CCNO-DT, CCNP,
CCNQ, CCNT1, CCNT2, CCNY, CCNYL1, CCNYL7, CCP110, CCPG1, CCR10, CCR3, CCS, CCSAP, CCSER2, CCT3, CCT4, CCT5, CCT6A, CCT6B, CCT6P1, CCT7, CCT8, CCZ1, CCZ1B, CCZ1P1, CD101-AS1,
CD109, CD151, CD163L1, CD164, CD164L2, CD200, CD22, CD247, CD248, CD27-AS1, CD274, CD276, CD28, CD2AP, CD2BP2, CD300A, CD300LD, CD300LG, CD320, CD34, CD37, CD4, CD44, CD46, CD46P1,
CD47, CD52, CD55, CD58, CD59, CD6, CD63, CD63-AS1, CD68, CD7, CD72, CD79B, CD81, CD81-AS1, CD82, CD83, CD8A, CD9, CD99, CD99L2, CD99P1, CDADC1, CDAN1, CDC123, CDC14A,
CDC14B, CDC16, CDC20, CDC20-DT, CDC20B, CDC23, CDC25A, CDC25B, CDC25C, CDC26, CDC27, CDC34, CDC37, CDC40, CDC42, CDC42BPA, CDC42BPB, CDC42BPG, CDC42EP1, CDC42EP2, CDC42EP3, CDC42EP4, CDC42EP5, CDC42SE1, CDC42SE2,
CDC45, CDC50A, CDC50B, CDC73, CDCA2, CDCA3, CDCA4, CDCA5, CDCA7, CDCA7L, CDCA8, CDCP2, CDH1, CDH10, CDH11, CDH13-AS2, CDH15, CDH2, CDH20, CDH22, CDH23, CDH24, CDH26, CDH3, CDH3-AS1,
CDH4-AS1, CDH5, CDH7, CDH8, CDHR2, CDHR3, CDHR5, CDIP1, CDIPT, CDIPTOSP, CDK1, CDK10, CDK11A, CDK11B, CDK12, CDK13, CDK14, CDK15, CDK16, CDK17, CDK18, CDK19, CDK2, CDK20, CDK2AP1,
CDK2AP2, CDK3, CDK4, CDK5, CDK5R1, CDK5RAP1, CDK5RAP2, CDK5RAP3, CDK6, CDK8, CDK9, CDKAL1, CDKL1, CDKL2, CDKL3, CDKL5, CDKN1B, CDKN1C, CDKN2A, CDKN2AIP, CDKN2B, CDKN2B-AS1, CDKN2C, CDKN2D, CDKN3,
CDNF, CDO1, CDON, CDPF1, CDR2, CDR2-DT, CDR2L, CDRT15P3, CDS1, CDS2, CDSN, CDT1, CDV3, CDX1, CDX2, CDYL, CDYL-AS1, CDYL2, CEACAM1, CEACAM19, CEACAM20, CEACAM21, CEACAM7, CEACAM8, CEBPA,
CEBPA-DT, CEBPB-AS1, CEBPE, CEBPG, CECR2, CECR3, CEL, CELF1, CELF2, CELF3, CELF4, CELF5, CELF6, CELSR1, CELSR2, CELSR3, CEMIP, CEMIP2, CEMP1, CENATAC, CEND1, CENPA, CENPB, CENPBD1P, CENPC,
CENPE, CENPF, CENPI, CENPL, CENPM, CENPN, CENPO, CENPP, CENPQ, CENPS, CENPS-CORT, CENPT, CENPU, CENPV, CENPW, CENPX, CEP104, CEP112, CEP120, CEP128, CEP131, CEP135, CEP15, CEP152, CEP162,
CEP164, CEP170, CEP170B, CEP19, CEP20, CEP250, CEP290, CEP295, CEP295NL, CEP350, CEP41, CEP43, CEP44, CEP55, CEP57, CEP57L1, CEP63, CEP70, CEP76, CEP78, CEP83, CEP83-DT, CEP85, CEP89, CEP95,
CEPT1, CERCAM, CERK, CERKL, CEROX1, CERS2, CERS4, CERS5, CERS6, CERT1, CES1, CES5A, CETN2, CETN3, CETN3-AS1, CETP, CFAP100, CFAP100-DT, CFAP119, CFAP144, CFAP161, CFAP184, CFAP20, CFAP206, CFAP20DC,
CFAP210, CFAP221, CFAP251, CFAP263, CFAP276, CFAP298, CFAP298-TCP10L, CFAP299, CFAP36, CFAP410, CFAP418, CFAP418-AS1, CFAP43, CFAP45, CFAP46, CFAP47, CFAP52, CFAP53, CFAP54, CFAP57, CFAP58, CFAP58-DT, CFAP61, CFAP65, CFAP65-AS1,
CFAP68, CFAP69, CFAP73, CFAP74, CFAP77, CFAP90, CFAP91, CFAP92, CFAP96, CFAP97, CFAP99, CFB, CFD, CFDP1, CFL1, CFL1P1, CFL2, CFLAR, CFLAR-AS1, CGAS, CGB2, CGB7, CGGBP1, CGN, CGNL1,
CGREF1, CGRRF1, CH25H, CHAC1, CHADL, CHAF1A, CHAMP1, CHCHD1, CHCHD10, CHCHD2, CHCHD3, CHCHD4, CHCHD5, CHCHD6, CHCHD7, CHCT1, CHD1, CHD1L, CHD2, CHD3, CHD4, CHD5, CHD6, CHD7, CHD8,
CHD9, CHDH, CHEK1, CHEK2, CHERP, CHFR, CHGA, CHGB, CHI3L1, CHI3L2, CHIC2, CHID1, CHILL1, CHIT1, CHKA, CHKB, CHKB-CPT1B, CHKB-DT, CHLSN, CHML, CHMP1A, CHMP1B, CHMP2A, CHMP3, CHMP4A,
CHMP4B, CHMP4C, CHMP5, CHMP6, CHMP7, CHN1, CHN2, CHODL, CHORDC1, CHP1, CHP2, CHPF, CHPT1, CHRD, CHRDL1, CHRM1, CHRM1-AS1, CHRM3, CHRNA1, CHRNA10, CHRNA2, CHRNA4, CHRNA5, CHRNA6, CHRNA7,
CHRNB1, CHRNB4, CHRNG, CHROMR, CHST1, CHST10, CHST11, CHST12, CHST14, CHST15, CHST2, CHST3, CHST6, CHST8, CHST9, CHSY1, CHSY3, CHTF18, CHTF8, CHTOP, CHUK, CHURC1, CHURC1-FNTB, CIAO1, CIAO2A,
CIAO3, CIAPIN1, CIART, CIB1, CIB2, CIB4, CIBAR1, CIBAR1-DT, CIC, CIDEA, CIDEB, CIDECP1, CIITA, CILK1, CILP, CILP2, CIMAP1C, CIMAP1D, CIMIP1, CIMIP2A, CIMIP2C, CIMIP4, CIMIP5, CINP, CIP2A,
CIPC, CIRBP, CIRBP-AS1, CIRSR, CISD1, CISD2, CISD3, CISH, CISTR, CIT, CITED1, CITED2, CITED4, CIZ1, CKAP2, CKAP2-DT, CKAP2L, CKAP5, CKB, CKLF, CKLF-CMTM1, CKM, CKMT2, CKMT2-AS1, CKS1B,
CKS2, CLASP1, CLASP2, CLASRP, CLBA1, CLCA2, CLCF1, CLCN1, CLCN2, CLCN3, CLCN4, CLCN6, CLCN7, CLCNKA, CLCNKB, CLDN1, CLDN10, CLDN11, CLDN12, CLDN14, CLDN14-AS1, CLDN15, CLDN16, CLDN19, CLDN22,
CLDN4, CLDN5, CLDN6, CLDN7, CLDND1, CLDND1-AS1, CLDND2, CLEC16A, CLEC18A, CLEC1A, CLEC1B, CLEC2D, CLEC2L, CLEC3B, CLEC4GP1, CLEC9A, CLGN, CLHC1, CLIC1, CLIC3, CLIC4, CLIC5, CLIC6, CLINT1, CLIP1,
CLIP2, CLIP3, CLIP4, CLK1, CLK2, CLK3, CLMB, CLN3, CLN5, CLN6, CLN8, CLNS1A, CLOCK, CLP1, CLPB, CLPP, CLPSL2, CLPTM1, CLPTM1L, CLPX, CLRN1, CLSPN, CLSTN1, CLSTN2, CLSTN2-AS1,
CLSTN3, CLTA, CLTB, CLTC, CLTCL1, CLU, CLUH, CLUHP3, CLUL1, CLVS1, CLXN, CLYBL, CMARR, CMBL, CMC1, CMC2, CMC4, CMIP, CMKLR1, CMKLR2, CMPK2, CMTM3, CMTM4, CMTM6, CMTM7,
CMTR1, CMTR2, CNBD2, CNBP, CNDP2, CNEP1R1, CNGA1, CNGA3, CNGA4, CNGB1, CNIH1, CNIH2, CNIH3, CNIH3-AS2, CNIH4, CNKSR1, CNKSR3, CNMD, CNN1, CNN2, CNN3, CNNM2, CNNM3, CNNM4, CNOT1,
CNOT10, CNOT11, CNOT12, CNOT2, CNOT3, CNOT4, CNOT6, CNOT6L, CNOT7, CNOT8, CNOT9, CNP, CNPPD1, CNPY1, CNPY2, CNPY4, CNR1, CNRIP1, CNST, CNTD1, CNTF, CNTFR, CNTFR-AS1, CNTLN, CNTN2,
CNTN4, CNTNAP1, CNTNAP2, CNTNAP5, CNTNAP5-DT, CNTRL, CNTROB, COA1, COA3, COA4, COA5, COA8, COASY, COBL, COBLL1, COCH, COG1, COG3, COG4, COG5, COG6, COG7, COG8, COIL, COL11A1,
COL11A2, COL12A1, COL13A1, COL14A1, COL16A1, COL17A1, COL18A1, COL19A1, COL1A2, COL20A1, COL24A1, COL25A1, COL25A1-DT, COL26A1, COL27A1, COL2A1, COL4A1, COL4A2, COL4A3, COL4A4, COL5A1, COL6A1, COL6A2, COL6A3, COL6A4P1,
COL7A1, COL8A1, COL8A2, COL9A1, COL9A2, COL9A3, COLEC11, COLEC12, COLGALT1, COLGALT2, COLQ, COMMD1, COMMD10, COMMD2, COMMD3, COMMD3-BMI1, COMMD4, COMMD5, COMMD6, COMMD7, COMMD8, COMMD9, COMP, COMT, COMTD1,
COP1, COPB2, COPB2-DT, COPE, COPG2, COPRS, COPS2, COPS3, COPS4, COPS5, COPS6, COPS7A, COPS7B, COPS8, COPS8-DT, COPS9, COPZ1, COPZ2, COQ10A, COQ10B, COQ2, COQ4, COQ5, COQ6, COQ7,
COQ7-DT, COQ8A, COQ8B, COQ9, CORIN, CORO1A, CORO1B, CORO1C, CORO2A, CORO2B, CORO6, CORO7, CORO7-PAM16, COSMOC, COTL1, COX10, COX14, COX16, COX17, COX18, COX19, COX20, COX4I1, COX5A, COX5B,
COX6A1, COX6A1P6, COX6B2, COX6CP18, COX6CP7, COX7A2, COX7A2L, COX7C, COX8A, COXFA4, COXFA4L2, CP, CPA1, CPA4, CPA5, CPAMD8, CPAP, CPB2-AS1, CPD, CPE, CPEB2, CPEB2-DT, CPEB3, CPEB4, CPED1,
CPLANE1, CPLANE2, CPLX2, CPLX3, CPNE1, CPNE2, CPNE3, CPNE4, CPNE5, CPNE7, CPNE8, CPNE9, CPOX, CPPED1, CPQ, CPS1, CPSF1, CPSF2, CPSF3, CPSF4, CPSF4L, CPSF6, CPSF7, CPT1A, CPT1B,
CPT1C, CPT2, CPTP, CPVL, CPZ, CR1L, CR2, CR559946.2, CRABP1, CRABP2, CRACD, CRACDL, CRACR2A, CRACR2B, CRADD, CRAMP1, CRAT, CRAT37, CRB1, CRB2, CRB3, CREB1, CREB3, CREB3L1, CREB3L2,
CREB3L2-AS1, CREB3L3, CREB3L4, CREB5, CREBBP, CREBL2, CREBRF, CREBZF, CREG2, CRELD1, CRELD2, CREM, CRHBP, CRHR1, CRHR2, CRIM1, CRIM1-DT, CRIP1, CRIP2, CRIP3, CRIPT, CRISPLD1, CRISPLD2, CRK, CRKL,
CRLF1, CRLF2, CRLS1, CRMP1, CRNKL1, CROCC, CROCC2, CROCCP2, CROCCP3, CROT, CRPPA, CRTAC1, CRTAP, CRTC1, CRTC2, CRTC3, CRTC3-AS1, CRX, CRY1, CRY2, CRYAB, CRYBA1, CRYBA2, CRYBB2P1, CRYBG1,
CRYBG2, CRYBG3, CRYGEP, CRYGN, CRYM, CRYZ, CRYZL1, CRYZL2P, CRYZL2P-SEC16B, CS, CSAD, CSDC2, CSDE1, CSF1, CSF2RB, CSF3R, CSGALNACT1, CSGALNACT2, CSGALNACT2-DT, CSHL1, CSK, CSKMT, CSMD1, CSMD2, CSMD3,
CSNK1A1, CSNK1D, CSNK1E, CSNK1G1, CSNK1G2, CSNK1G2-AS1, CSNK1G3, CSNK2A2, CSNK2B, CSPG4, CSPG4P13, CSPG5, CSPP1, CSRNP1, CSRNP2, CSRNP3, CSRP1, CSRP1-AS1, CSRP2, CST13P, CST3, CST9, CSTB, CSTF1, CSTF2,
CSTF3, CSTF3-DT, CSTPP1, CT62, CT66, CT75, CTBP1, CTBP1-AS, CTBP1-DT, CTBP2, CTBS, CTC1, CTCF, CTCFL, CTDNEP1, CTDP1, CTDP1-DT, CTDSP1, CTDSP2, CTDSPL, CTDSPL2, CTF1, CTH, CTHRC1, CTIF,
CTNNA1, CTNNA1-AS1, CTNNA2, CTNNAL1, CTNNB1, CTNNBIP1, CTNNBL1, CTNND1, CTNND2, CTNS, CTPS1, CTR9, CTRB1, CTSA, CTSB, CTSC, CTSD, CTSE, CTSF, CTSH, CTSK, CTSL, CTSV, CTSZ, CTTN,
CTTNBP2, CTTNBP2NL, CTU1, CTU2, CTXN1, CTXN2, CTXND1, CUEDC1, CUEDC2, CUL1, CUL2, CUL3, CUL4A, CUL4B, CUL5, CUL7, CUL9, CUTA, CUX1, CWC15, CWC22, CWC25, CWC27, CWF19L1, CX3CL1,
CXADR, CXCL1, CXCL12, CXCL16, CXCL3, CXCL8, CXCR1, CXCR4, CXorf38, CXorf49C, CXorf58, CXXC1, CXXC1P1, CXXC4, CXXC4-AS1, CXXC5, CXXC5-AS1, CYB561, CYB561A3, CYB561D1, CYB561D2, CYB5A, CYB5B, CYB5D1, CYB5R1,
CYB5R2, CYB5R3, CYB5R4, CYB5R5, CYBA, CYBRD1, CYC1, CYCS, CYFIP1, CYFIP2, CYGB, CYLD, CYLD-AS1, CYP11A1, CYP1A1, CYP1B1, CYP1B1-AS1, CYP20A1, CYP24A1, CYP26A1, CYP26B1, CYP27B1, CYP27C1, CYP2AB1P, CYP2E1,
CYP2J2, CYP2R1, CYP2S1, CYP2U1, CYP2W1, CYP39A1, CYP3A43, CYP46A1, CYP4B1, CYP4F11, CYP4F22, CYP4F3, CYP4V2, CYP51A1, CYP51A1-AS1, CYP7B1, CYREN, CYRIA, CYSLTR2, CYSRT1, CYSTM1, CYTH1, CYTH2, CYTH3, CYTH4,
CZIB, CZIB-DT, D2HGDH, DAAM1, DAAM2, DAB1, DAB2, DAB2IP, DACT1, DACT3, DACT3-AS1, DAG1, DAGLA, DAGLB, DALRD3, DAND5, DANT2, DAO, DAOA-AS1, DAP, DAP-DT, DAP3, DAPK1, DAPK2, DAPK3,
DAPP1, DARS1, DARS1-AS1, DARS2, DAXX, DAZAP1, DAZAP2, DBF4, DBF4B, DBH, DBI, DBIL5P, DBN1, DBNDD1, DBNDD2, DBNL, DBP, DBT, DBX1, DBX2, DCAF1, DCAF11, DCAF12, DCAF13, DCAF15,
DCAF16, DCAF17, DCAF4, DCAF5, DCAF6, DCAF7, DCAF8, DCAKD, DCBLD1, DCBLD2, DCC, DCDC2B, DCHS1, DCK, DCLK1, DCLK2, DCLRE1A, DCLRE1B, DCN, DCP1A, DCP1B, DCPS, DCST2, DCTD, DCTN1,
DCTN3, DCTN6, DCTN6-DT, DCTPP1, DCUN1D2, DCUN1D3, DCUN1D4, DCUN1D5, DCXR, DCXR-DT, DDAH2, DDB1, DDB2, DDC, DDERMMAL, DDHD1, DDHD1-DT, DDHD2, DDIAS, DDIT3, DDIT4, DDIT4L, DDIT4L-AS1, DDN-AS1, DDR1,
DDR2, DDRGK1, DDX1, DDX10, DDX11, DDX11-AS1, DDX17, DDX18, DDX19A, DDX19A-DT, DDX19B, DDX23, DDX24, DDX25, DDX27, DDX28, DDX31, DDX39A, DDX39B, DDX3X, DDX41, DDX42, DDX43P2, DDX47, DDX49,
DDX5, DDX50, DDX51, DDX52, DDX54, DDX55, DDX56, DDX59, DDX59-AS1, DDX6, DDX60L, DEAF1, DECR1, DECR2, DEDD, DEDD2, DEF6, DEF8, DEGS1, DEK, DELEC1, DEMA1, DENND10, DENND11, DENND1A,
DENND1B, DENND1C, DENND2A, DENND2B, DENND2C, DENND2D, DENND3, DENND3-AS1, DENND4A, DENND4B, DENND4C, DENND5B, DENND5B-AS1, DENND6A, DENND6A-DT, DENND6B, DENR, DEPDC1, DEPDC1B, DEPDC5, DEPDC7, DEPP1, DERA, DERL1, DERL2,
DERL3, DES, DESI1, DESI2, DET1, DEXI, DFFA, DFFB, DGAT1, DGAT2, DGAT2-DT, DGAT2L6, DGAT2L7P, DGCR2, DGCR6L, DGCR8, DGKA, DGKD, DGKE, DGKG, DGKH, DGKI, DGKK, DGKQ, DGKZ,
DGLUCY, DGUOK, DGUOK-AS1, DHCR24, DHCR7, DHCR7-DT, DHDDS, DHDH, DHFR, DHFR2, DHODH, DHPS, DHRS1, DHRS11, DHRS12, DHRS13, DHRS2, DHRS3, DHRS4, DHRS4-AS1, DHRS4L1, DHRS4L2, DHRS7, DHRS9, DHTKD1,
DHX15, DHX16, DHX29, DHX30, DHX33, DHX34, DHX35, DHX36, DHX40, DHX57, DHX58, DHX8, DHX9, DIABLO, DIAPH1, DIAPH1-AS1, DIAPH2, DIAPH3, DICER1, DICER1-AS1, DIDO1, DIMT1, DIO3, DIO3OS, DIP2A,
DIP2B, DIP2C, DIPK1A, DIPK1B, DIPK1C, DIPK2A, DIRAS2, DIRC3, DIS3, DIS3L, DIS3L-AS1, DIS3L2, DISC1, DISP1, DISP2, DISP3, DIXDC1, DKC1, DKFZP434A062, DKK1, DKK2, DKK3, DKKL1, DLAT, DLC1,
DLEC1, DLEU2, DLG1, DLG1-AS1, DLG2, DLG3, DLG4, DLG5, DLGAP1, DLGAP1-AS6, DLGAP2, DLGAP4, DLGAP4-AS1, DLGAP5, DLK1, DLL1, DLL3, DLL4, DLST, DLX1, DLX2-DT, DLX3, DLX4, DLX5, DLX6,
DMAC2L, DMAP1, DMC1, DMD, DMGDH, DMKN, DMPK, DMRT1, DMRT2, DMRT3, DMRTA1, DMRTA2, DMTF1, DMTF1-AS1, DMTN, DMWD, DMXL1, DMXL2, DNAAF1, DNAAF10, DNAAF19, DNAAF2, DNAAF3, DNAAF4, DNAAF4-CCPG1,
DNAAF5, DNAAF8, DNAAF9, DNAH10, DNAH11, DNAH14, DNAH17, DNAH2, DNAH3, DNAH5, DNAH7, DNAH9, DNAI1, DNAI3, DNAI4, DNAI7, DNAJA1, DNAJA2, DNAJA2-DT, DNAJA3, DNAJA4, DNAJA4-DT, DNAJB1, DNAJB11, DNAJB12,
DNAJB13, DNAJB14, DNAJB2, DNAJB4, DNAJB5, DNAJB5-DT, DNAJB6, DNAJB9, DNAJC1, DNAJC10, DNAJC11, DNAJC13, DNAJC14, DNAJC15, DNAJC16, DNAJC17, DNAJC18, DNAJC19, DNAJC2, DNAJC21, DNAJC22, DNAJC25, DNAJC25-GNG10, DNAJC27, DNAJC27-AS1,
DNAJC28, DNAJC3, DNAJC3-DT, DNAJC30, DNAJC4, DNAJC5, DNAJC5B, DNAJC6, DNAJC7, DNAJC8, DNAJC9-AS1, DNAL1, DNAL4, DNALI1, DNASE1, DNASE1L1, DNASE1L2, DNASE1L3, DNASE2, DND1, DNER, DNHD1, DNLZ, DNM1, DNM1L,
DNM2, DNM3, DNMBP, DNMBP-AS1, DNMT1, DNMT3A, DNMT3B, DNPEP, DNPEP-AS1, DNTTIP1, DNTTIP2, DOC2A, DOCK1, DOCK10, DOCK11, DOCK4, DOCK6, DOCK7, DOCK7-DT, DOCK8, DOCK9, DOHH, DOK1, DOK2, DOK4,
DOK7, DOLK, DONSON, DOP1A, DOP1B, DOT1L, DPAGT1, DPCD, DPEP1, DPF1, DPF2, DPF3, DPH1, DPH2, DPH5, DPH5-DT, DPH6, DPH6-DT, DPH7, DPM1, DPP10, DPP10-AS1, DPP3, DPP4, DPP7,
DPP8, DPP9, DPPA2, DPT, DPY19L1, DPY19L2, DPY19L2P1, DPY19L2P2, DPY19L2P3, DPY19L3, DPY19L3-DT, DPY19L4, DPY30, DPYD, DPYS, DPYSL2, DPYSL3, DPYSL5, DRAM1, DRAM2, DRAP1, DRAXIN, DRC1, DRC10, DRC12,
DRC3, DRC4, DRC5, DRC8, DRC9, DRD1, DRD2, DRD3, DRD4, DRG1, DRG2, DRGX, DRP2, DSC2, DSC3, DSCAM-AS1, DSCAML1, DSE, DSEL, DSG2, DSN1, DSP, DSP-AS1, DST, DSTN,
DSTYK, DTD1, DTD1-AS1, DTHD1, DTL, DTNA, DTNB, DTNBP1, DTWD1, DTWD2, DTX1, DTX3, DTX3L, DTX4, DTYMK, DUOX1, DUOXA1, DUS2, DUS3L, DUS4L, DUSP10, DUSP11, DUSP12, DUSP13B, DUSP14,
DUSP15, DUSP16, DUSP18, DUSP2, DUSP22, DUSP23, DUSP26, DUSP28, DUSP3, DUSP4, DUSP5, DUSP6, DUSP7, DUSP8, DUSP9, DUT, DUT-AS1, DVL1, DVL2, DVL3, DXO, DYM, DYNC1I1, DYNC1I2, DYNC1LI1,
DYNC1LI2-DT, DYNC2I1, DYNC2I2, DYNLL1, DYNLL2, DYNLL2-DT, DYNLRB1, DYNLRB2, DYNLT1, DYNLT2, DYNLT2B, DYNLT3, DYNLT4, DYNLT5, DYRK1A, DYRK1B, DYRK2, DYRK3, DYRK3-AS1, DYRK4, DYSF, DZANK1, DZIP1, DZIP1L, DZIP3,
E2F1, E2F2, E2F3, E2F4, E2F5, E2F7, E2F8, E4F1, EAF2, EAPP, EARS2, EBAG9, EBF1, EBF2, EBF3, EBF4, EBI3, EBLN3P, EBNA1BP2, ECD, ECE1, ECE2, ECEL1, ECH1, ECHDC2,
ECHS1, ECI1, ECI2, ECI2-DT, ECPAS, ECSCR, ECSIT, ECT2, EDA, EDAR, EDARADD, EDC3, EDC4, EDDM3B, EDEM1, EDEM3, EDF1, EDIL3, EDIL3-DT, EDN1, EDN3, EDNRA, EDNRB, EDRF1, EDRF1-DT,
EEA1, EED, EEF1A1, EEF1A1P25, EEF1A1P45, EEF1A2, EEF1AKMT1, EEF1AKMT2, EEF1AKMT3, EEF1B2, EEF1D, EEF1DP1, EEF1E1, EEF2, EEF2K, EEF2KMT, EEFSEC, EEIG1, EEIG2, EEPD1, EFCAB10, EFCAB11, EFCAB12, EFCAB13, EFCAB14,
EFCAB5, EFCAB6, EFCAB7, EFEMP2, EFHB, EFHC1, EFHC2, EFHD1, EFHD2, EFL1, EFNA1, EFNA2, EFNA3, EFNA4, EFNA4-EFNA3, EFNA5, EFNB1, EFNB2, EFNB3, EFR3B, EFS, EFTUD2, EGF, EGFL7, EGFL8,
EGFLAM, EGFLAM-AS5, EGFR, EGLN2, EGLN3, EGR1, EGR2, EGR3, EGR4, EHBP1, EHBP1-AS1, EHBP1L1, EHD1, EHD2, EHD3, EHD4, EHF, EHMT1, EHMT2, EID1, EID2B, EIF1, EIF1AD, EIF1B, EIF2A,
EIF2AK1, EIF2AK2, EIF2AK3-DT, EIF2AK4, EIF2B1, EIF2B2, EIF2B3, EIF2B4, EIF2B5, EIF2D, EIF2S1, EIF2S3, EIF3A, EIF3B, EIF3D, EIF3E, EIF3F, EIF3G, EIF3H, EIF3I, EIF3J, EIF3J-DT, EIF3K, EIF3L, EIF3M,
EIF4A1, EIF4A2, EIF4A3, EIF4B, EIF4E, EIF4E1B, EIF4E2, EIF4E3, EIF4EBP2, EIF4ENIF1, EIF4G1, EIF4G2, EIF4G3, EIF4H, EIF5, EIF5A, EIF5A2, EIF5B, EIF6, EIPR1, ELAC1, ELAC2, ELANE, ELAPOR1, ELAPOR2,
ELAVL1, ELAVL2, ELAVL4, ELF1, ELF2, ELF3, ELF4, ELF5, ELFN1-AS1, ELFN2, ELK1, ELK3, ELK4, ELL, ELL3, ELMO1, ELMO2, ELMO3, ELMOD1, ELMOD2, ELMOD3, ELN, ELOA, ELOA-AS1, ELOB,
ELOBP4, ELOVL1, ELOVL2, ELOVL2-AS1, ELOVL3, ELOVL6, ELOVL7, ELP1, ELP2, ELP3, ELP4, ELP5, EMC1, EMC1-AS1, EMC2, EMC3, EMC4, EMC6, EMC7, EMC8, EMC9, EMCN, EMD, EME1, EME2,
EMG1, EMG1-1, EMID1, EMILIN1, EMILIN2, EMILIN3, EML1, EML2, EML2-AS1, EML3, EML4, EML5, EML6, EMP1, EMP2, EMP3, EMX1, EMX2, EMX2OS, EN1, EN2, EN2-DT, ENAH, ENC1, ENDOU,
ENDOV, ENG, ENGASE, ENHO, ENKD1, ENKUR, ENO1, ENO1-AS1, ENO2, ENO3, ENO4, ENOPH1, ENOX2, ENPEP, ENPP2, ENPP3, ENPP4, ENPP5, ENSA, ENSG00000004866, ENSG00000063587, ENSG00000100101, ENSG00000103200, ENSG00000105793, ENSG00000106540,
ENSG00000111671, ENSG00000111780, ENSG00000112541, ENSG00000116957, ENSG00000120341, ENSG00000120709, ENSG00000124224, ENSG00000124593, ENSG00000125695, ENSG00000130703, ENSG00000133961, ENSG00000137843, ENSG00000139323, ENSG00000140650, ENSG00000141858, ENSG00000141979, ENSG00000142539, ENSG00000144455, ENSG00000144785, ENSG00000145075, ENSG00000145391, ENSG00000145979, ENSG00000146521, ENSG00000148362, ENSG00000151067,
ENSG00000151327, ENSG00000152926, ENSG00000156273, ENSG00000158169, ENSG00000158747, ENSG00000159216, ENSG00000159239, ENSG00000159712, ENSG00000163156, ENSG00000163602, ENSG00000164053, ENSG00000164393, ENSG00000165121, ENSG00000166104, ENSG00000166272, ENSG00000166848, ENSG00000167774, ENSG00000167807, ENSG00000168746, ENSG00000169084, ENSG00000169093, ENSG00000170919, ENSG00000171714, ENSG00000172014, ENSG00000173366,
ENSG00000174840, ENSG00000175170, ENSG00000175730, ENSG00000176124, ENSG00000176700, ENSG00000176912, ENSG00000176933, ENSG00000177337, ENSG00000177418, ENSG00000177738, ENSG00000177822, ENSG00000178636, ENSG00000178882, ENSG00000179082, ENSG00000179277, ENSG00000179899, ENSG00000180071, ENSG00000180385, ENSG00000181222, ENSG00000181355, ENSG00000182057, ENSG00000182109, ENSG00000182621, ENSG00000183308, ENSG00000183586,
ENSG00000184012, ENSG00000184220, ENSG00000184414, ENSG00000185168, ENSG00000186047, ENSG00000186184, ENSG00000186301, ENSG00000186448, ENSG00000186493, ENSG00000186854, ENSG00000187534, ENSG00000188002, ENSG00000188185, ENSG00000188223, ENSG00000188365, ENSG00000196096, ENSG00000196295, ENSG00000196605, ENSG00000196741, ENSG00000196951, ENSG00000197099, ENSG00000197182, ENSG00000197445, ENSG00000197536, ENSG00000197692,
ENSG00000197912, ENSG00000197943, ENSG00000198106, ENSG00000198211, ENSG00000198277, ENSG00000198454, ENSG00000198788, ENSG00000198948, ENSG00000199831, ENSG00000200084, ENSG00000200304, ENSG00000201078, ENSG00000202260, ENSG00000202360, ENSG00000203321, ENSG00000203441, ENSG00000203497, ENSG00000203706, ENSG00000203761, ENSG00000203804, ENSG00000204003, ENSG00000204011, ENSG00000204055, ENSG00000204060, ENSG00000204352,
ENSG00000204422, ENSG00000204685, ENSG00000204709, ENSG00000204791, ENSG00000204860, ENSG00000205105, ENSG00000205360, ENSG00000205361, ENSG00000205424, ENSG00000205464, ENSG00000205534, ENSG00000205579, ENSG00000205622, ENSG00000205716, ENSG00000205794, ENSG00000206120, ENSG00000206145, ENSG00000206417, ENSG00000211829, ENSG00000212127, ENSG00000212978, ENSG00000213025, ENSG00000213076, ENSG00000213122, ENSG00000213126,
ENSG00000213160, ENSG00000213170, ENSG00000213172, ENSG00000213204, ENSG00000213228, ENSG00000213297, ENSG00000213400, ENSG00000213530, ENSG00000213711, ENSG00000213735, ENSG00000213888, ENSG00000213904, ENSG00000213999, ENSG00000214106, ENSG00000214145, ENSG00000214265, ENSG00000214289, ENSG00000214301, ENSG00000214439, ENSG00000214465, ENSG00000214559, ENSG00000214646, ENSG00000214826, ENSG00000214900, ENSG00000214999,
ENSG00000215023, ENSG00000215034, ENSG00000215067, ENSG00000215154, ENSG00000215158, ENSG00000215440, ENSG00000215447, ENSG00000215464, ENSG00000215478, ENSG00000215483, ENSG00000215734, ENSG00000215790, ENSG00000215838, ENSG00000215878, ENSG00000215881, ENSG00000216378, ENSG00000216621, ENSG00000216775, ENSG00000217120, ENSG00000217372, ENSG00000217643, ENSG00000217801, ENSG00000217897, ENSG00000218018, ENSG00000218180,
ENSG00000218586, ENSG00000218976, ENSG00000219159, ENSG00000219604, ENSG00000219702, ENSG00000219992, ENSG00000219993, ENSG00000220804, ENSG00000220960, ENSG00000221857, ENSG00000221990, ENSG00000222438, ENSG00000222439, ENSG00000223349, ENSG00000223396, ENSG00000223398, ENSG00000223436, ENSG00000223473, ENSG00000223475, ENSG00000223478, ENSG00000223485, ENSG00000223519, ENSG00000223546, ENSG00000223635, ENSG00000223653,
ENSG00000223669, ENSG00000223672, ENSG00000223714, ENSG00000223721, ENSG00000223723, ENSG00000223725, ENSG00000223734, ENSG00000223749, ENSG00000223768, ENSG00000223774, ENSG00000223791, ENSG00000223797, ENSG00000223813, ENSG00000223899, ENSG00000223935, ENSG00000223965, ENSG00000224032, ENSG00000224040, ENSG00000224043, ENSG00000224086, ENSG00000224093, ENSG00000224128, ENSG00000224157, ENSG00000224167, ENSG00000224277,
ENSG00000224311, ENSG00000224331, ENSG00000224358, ENSG00000224361, ENSG00000224367, ENSG00000224418, ENSG00000224441, ENSG00000224467, ENSG00000224505, ENSG00000224579, ENSG00000224614, ENSG00000224616, ENSG00000224647, ENSG00000224671, ENSG00000224680, ENSG00000224713, ENSG00000224786, ENSG00000224795, ENSG00000224851, ENSG00000224886, ENSG00000224896, ENSG00000224897, ENSG00000224963, ENSG00000224968, ENSG00000224987,
ENSG00000224988, ENSG00000225039, ENSG00000225046, ENSG00000225078, ENSG00000225098, ENSG00000225138, ENSG00000225194, ENSG00000225205, ENSG00000225264, ENSG00000225302, ENSG00000225365, ENSG00000225387, ENSG00000225401, ENSG00000225422, ENSG00000225442, ENSG00000225446, ENSG00000225463, ENSG00000225506, ENSG00000225510, ENSG00000225511, ENSG00000225513, ENSG00000225640, ENSG00000225670, ENSG00000225675, ENSG00000225712,
ENSG00000225727, ENSG00000225742, ENSG00000225746, ENSG00000225762, ENSG00000225774, ENSG00000225806, ENSG00000225813, ENSG00000225832, ENSG00000225850, ENSG00000225940, ENSG00000225969, ENSG00000225975, ENSG00000225979, ENSG00000225981, ENSG00000225992, ENSG00000226048, ENSG00000226067, ENSG00000226074, ENSG00000226096, ENSG00000226098, ENSG00000226193, ENSG00000226200, ENSG00000226212, ENSG00000226239, ENSG00000226243

Factor: TFAP2A (transcription factor AP-2 alpha)
